Disease: eosinophilic esophagitis
Species: Mus musculus
Database: Alliance of Genome Resources disease annotations
Description: An esophagitis characterized by inflammation involving eosinophils located in esophagus.
Identifier: DOID:13922
Synonyms: EE; EOE1; EOE2; Eosinophilic Chronic Esophagitides; Eosinophilic Chronic Esophagitis; Eosinophilic Esophagitides
Parent terms: is a esophagitis; is a Eosinophilia; is a Immediate Hypersensitivity
Evidence codes: IEA electronic annotation

Associated genes (16):
- Ang (angiogenin, ribonuclease, RNase A family, 5): marker via orthology, IEA based on ANG (Hsa)
- Ang2 (angiogenin, ribonuclease A family, member 2): marker via orthology, IEA based on ANG (Hsa)
- Ang3 (angiogenin, ribonuclease A family, member 3): marker via orthology, IEA based on ANG (Hsa)
- Ang4 (angiogenin, ribonuclease A family, member 4): marker via orthology, IEA based on ANG (Hsa)
- Ang5 (angiogenin, ribonuclease A family, member 5): marker via orthology, IEA based on ANG (Hsa)
- Ang6 (angiogenin, ribonuclease A family, member 6): marker via orthology, IEA based on ANG (Hsa)
- Ankrd27 (ankyrin repeat domain 27): implicated via orthology, IEA based on ANKRD27 (Hsa)
- Ccl26 (C-C motif chemokine ligand 26): implicated via orthology, IEA based on CCL26 (Hsa)
- Cd40lg (CD40 ligand): marker via orthology, IEA based on CD40LG (Hsa)
- Cyp2c29 (cytochrome P450, family 2, subfamily c, polypeptide 29): implicated via orthology, IEA based on CYP2C19 (Hsa)
- Cyp2c37 (cytochrome P450, family 2. subfamily c, polypeptide 37): implicated via orthology, IEA based on CYP2C19 (Hsa)
- Cyp2c38 (cytochrome P450, family 2, subfamily c, polypeptide 38): implicated via orthology, IEA based on CYP2C19 (Hsa)
- Cyp2c39 (cytochrome P450, family 2, subfamily c, polypeptide 39): implicated via orthology, IEA based on CYP2C19 (Hsa)
- Cyp2c50 (cytochrome P450, family 2, subfamily c, polypeptide 50): implicated via orthology, IEA based on CYP2C19 (Hsa)
- Pecam1 (platelet/endothelial cell adhesion molecule 1): marker via orthology, IEA based on PECAM1 (Hsa)
- Tgfb1 (transforming growth factor, beta 1): implicated via orthology, IEA based on TGFB1 (Hsa)
